EAPP (Homo sapiens): relations recorded in curated interaction databases

EAPP interacts with AAR2 (IntAct/BioGRID/HPRD) [PMID 16189514, 26186194, 26344197, 28514442, 28515276, 28561026 and 1 more]; ACTB (BioGRID) [PMID 33961781]; AQR (BioGRID) [PMID 28561026]; BRD4 (BioGRID) [PMID 32416067]; BYSL (IntAct/BioGRID) [PMID 32296183]; C9orf78 (BioGRID) [PMID 35271311]; CD2BP2 (IntAct/BioGRID) [PMID 28514442, 28561026, 33961781, 35271311]; CDC5L (BioGRID) [PMID 26186194, 28561026]; CRNKL1 (BioGRID) [PMID 26186194]; CTBP2 (BioGRID) [PMID 30585266]; CWC22 (BioGRID) [PMID 28561026]; DDX23 (IntAct/BioGRID) [PMID 26186194, 28514442, 28561026, 33961781]; DDX39A (BioGRID) [PMID 32393512]; DHX35 (IntAct/BioGRID) [PMID 26186194, 28514442, 33961781]; DHX38 (BioGRID) [PMID 28561026]; DHX8 (BioGRID) [PMID 28561026]; DNAJC17 (BioGRID) [PMID 33957083]; E2F1 (BIND) [PMID 15716352]; E2F2 (BIND) [PMID 15716352]; E2F3 (BIND) [PMID 15716352]; ECD (IntAct/BioGRID) [PMID 26186194, 28514442, 28561026, 33961781]; EFTUD2 (IntAct/BioGRID) [PMID 28514442, 28561026, 33961781, 35271311]; EGLN3 (BioGRID) [PMID 26972000]; EIF3I (BioGRID) [PMID 35831314]; ELAVL1 (BioGRID) [PMID 19322201].
EAPP interacts with FAM50A (BioGRID) [PMID 35271311]; FTL (BioGRID) [PMID 33961781]; GPATCH1 (IntAct/BioGRID) [PMID 26186194, 28514442, 33961781]; HSF1 (BioGRID) [PMID 28561026]; IGHA1 (IntAct) [PMID 28514442]; INSYN1 (BioGRID) [PMID 33961781]; ISY1 (BioGRID) [PMID 28561026]; KIAA1143 (IntAct/BioGRID) [PMID 28514442, 33961781]; LMO7 (BioGRID) [PMID 33961781]; LZTS2 (IntAct/BioGRID) [PMID 26186194, 28514442, 33961781]; MAGEA9 (BioGRID) [PMID 33961781]; MAGEA9B (BioGRID) [PMID 33961781]; MTMR1 (BioGRID) [PMID 25659891]; NCDN (BioGRID) [PMID 28561026, 33961781]; PLRG1 (BioGRID) [PMID 28561026]; PPIA (BioGRID) [PMID 26186194, 28514442]; PRPF19 (BioGRID) [PMID 28561026]; PRPF4 (BioGRID) [PMID 35831314]; PRPF6 (BioGRID) [PMID 28561026, 33961781]; PRPF8 (IntAct/BioGRID) [PMID 28514442, 28515276, 28561026, 33961781, 34079125, 35271311]; RUVBL1 (BioGRID) [PMID 28561026]; RUVBL2 (BioGRID) [PMID 28561026, 35271311, 35831314]; SLC7A6OS (BioGRID) [PMID 28561026]; SLU7 (BioGRID) [PMID 28561026]; SLX1A (IntAct/BioGRID) [PMID 28514442].
EAPP interacts with SLX1B (IntAct/BioGRID) [PMID 28514442]; SMYD4 (BioGRID) [PMID 28561026]; SNRNP200 (IntAct/BioGRID) [PMID 26186194, 28514442, 28561026, 33961781]; SNRPB (BioGRID) [PMID 28561026, 33961781, 35271311]; SNRPD1 (BioGRID) [PMID 28561026]; SNRPD2 (BioGRID) [PMID 28561026, 35271311]; SNRPD3 (BioGRID) [PMID 28561026, 33961781]; SNRPE (IntAct/BioGRID) [PMID 28514442, 28561026, 33961781]; SNRPF (BioGRID) [PMID 35271311]; SNRPG (BioGRID) [PMID 33961781]; SNRPN (IntAct/BioGRID) [PMID 28514442, 33961781]; SNW1 (BioGRID) [PMID 28561026]; SRRM2 (BioGRID) [PMID 28561026]; TNFAIP8 (IntAct/BioGRID) [PMID 32296183]; TPM1 (BioGRID) [PMID 33961781]; TPM3 (BioGRID) [PMID 33961781]; TSSC4 (IntAct/BioGRID) [PMID 26186194, 28514442, 28561026, 33961781]; TTC27 (BioGRID) [PMID 33961781]; UBE3A (IntAct/BioGRID/HPRD) [PMID 16713569]; UBQLN4 (IntAct/BioGRID/HPRD) [PMID 16713569]; USB1 (IntAct/BioGRID) [PMID 26186194, 28514442]; USP39 (BioGRID) [PMID 28561026]; USP9X (BioGRID) [PMID 35831314]; WDR83 (IntAct/BioGRID) [PMID 26186194, 28514442, 33961781]; XAB2 (BioGRID) [PMID 28561026].
EAPP interacts with ZCCHC10 (BioGRID) [PMID 33961781]; ZNHIT2 (BioGRID) [PMID 28561026, 33961781]; ZRANB1 (BioGRID) [PMID 35944360].